brefeldin A
Homo sapiens, DSigDB

Evidence: ChEMBL activity

Targets (1):
- NFE2L2 (NFE2 like bZIP transcription factor 2): Potency 231.1 nM
